GO term: caspase binding
Species: Macaca mulatta
Database: Gene Ontology annotations
Description: Binding to a caspase family protein.
Identifier: GO:0089720
Parent terms: is a protease binding
Aspect: molecular function
Evidence codes: IBA biological aspect of ancestor; IEA electronic annotation

Genes annotated directly (2):
- FADD (Fas associated via death domain): enables, IBA; IEA
- NOL3 (nucleolar protein 3): enables, IBA; IEA

Genes annotated directly: enables, IEA (8):
NLRC4, CARD18, RIPK2, NLRP7, RIOK3, BCL2L10, CTSG, BFAR
